LELP1 (Homo sapiens): relations recorded in curated interaction databases

LELP1 interacts with ALPP (IntAct/BioGRID) [PMID 32296183]; CLIC3 (IntAct/BioGRID) [PMID 32296183]; FADS2 (IntAct/BioGRID) [PMID 30021884]; KRTAP10-5 (IntAct/BioGRID) [PMID 32296183]; KRTAP10-8 (IntAct/BioGRID) [PMID 32296183]; KRTAP4-11 (IntAct/BioGRID) [PMID 32296183]; KRTAP4-12 (IntAct/BioGRID) [PMID 32296183]; KRTAP4-5 (IntAct/BioGRID) [PMID 32296183]; KRTAP5-11 (IntAct/BioGRID) [PMID 32296183]; KRTAP5-2 (IntAct/BioGRID) [PMID 32296183]; KRTAP5-3 (IntAct/BioGRID) [PMID 32296183]; KRTAP5-6 (IntAct/BioGRID) [PMID 32296183]; KRTAP5-9 (IntAct/BioGRID) [PMID 32296183]; KRTAP9-2 (IntAct/BioGRID) [PMID 32296183]; SLC39A7 (IntAct/BioGRID) [PMID 32296183].